histone isonicotinyltransferase activity
Bos taurus, Gene Ontology annotations

Catalysis of the reaction: isonicotinyl-CoA + histone = coA + N(6)-isonicotinyl-histone.

Identifier: GO:0140230
Parent terms: is a histone modifying activity
Aspect: molecular function
Evidence codes: IEA electronic annotation

Genes annotated directly (1):
- EP300 (E1A binding protein p300): enables, IEA
